# small intestine smooth muscle

Organism: Mus musculus
Source: Alliance of Genome Resources curated wild-type expression
Aspect: anatomical structure

Genes expressed here (21):
- Zeb1 (zinc finger E-box binding homeobox 1): (TS28, immunohistochemistry) PMID:42121129
- Fn1 (fibronectin 1): (TS28, immunohistochemistry) PMID:7526952
- Mrtfb (myocardin related transcription factor B): (TS23, RNA in situ) PMID:12397177
- Lmo4 (LIM domain only 4): (TS28, immunohistochemistry) PMID:15805422
- Thbs1 (thrombospondin 1): (TS24, RNA in situ) PMID:8400410
- Igf2r (insulin-like growth factor 2 receptor): (TS25, RNA in situ) PMID:1319896
- Acta2 (actin alpha 2, smooth muscle, aorta): (TS25, immunohistochemistry) PMID:20525685; (TS28, immunohistochemistry) PMID:23499552; 2 more
- Zfp423 (zinc finger protein 423): (TS28, RT-PCR) PMID:15048087
- Notch2 (notch 2): (TS28, RNA in situ) PMID:12617809
- Itga4 (integrin alpha 4): (TS28, immunohistochemistry) PMID:7526952
- Notch1 (notch 1): (TS28, RNA in situ) PMID:12617809
- Calca (calcitonin/calcitonin-related polypeptide, alpha): (TS27, immunohistochemistry) PMID:16142452
- Lgr4 (leucine-rich repeat-containing G protein-coupled receptor 4): (TS28, knock-in reporter) PMID:21508962; (TS23, knock-in reporter) PMID:21508962; 1 more
- Kit (Kit proto-oncogene receptor tyrosine kinase): (TS27, immunohistochemistry) PMID:20460112
- Mfng (MFNG O-fucosylpeptide 3-beta-N-acetylglucosaminyltransferase): (TS28, RNA in situ) PMID:12617809
- Rfng (RFNG O-fucosylpeptide 3-beta-N-acetylglucosaminyltransferase): (TS28, RNA in situ) PMID:12617809
- Msx2 (msh homeobox 2): (TS27, immunohistochemistry) PMID:20460112
- Ntf3 (neurotrophin 3): (TS28, knock-in reporter) PMID:20387078
- Trpv1 (transient receptor potential cation channel, subfamily V, member 1): (TS27, immunohistochemistry) PMID:16142452; (TS28, immunohistochemistry) PMID:16142452
- Tnc (tenascin C): (TS28, immunohistochemistry) PMID:2461951
- Fgf1 (fibroblast growth factor 1): (TS23, RNA in situ) PMID:15080504

Further genes annotated to more specific terms (2):
Carmn, Uchl1

Identifier: EMAPA:35783
Parent terms: is a intestine smooth muscle; part of small intestine wall
Child terms with annotated genes: small intestine smooth muscle circular layer (3); small intestine smooth muscle longitudinal layer (1)
